# otolith formation

Organism: Gallus gallus
Source: Gene Ontology annotations
Aspect: biological process
Evidence codes: IBA biological aspect of ancestor

The process that gives rise to an otolith. This process pertains to the initial formation of a structure from unspecified parts.

Genes annotated directly (1):
- OTOP1 (otopetrin 1): involved in, IBA

Identifier: GO:0032475
Parent terms: is a anatomical structure formation involved in morphogenesis; part of otolith morphogenesis
